Organism: Homo sapiens
Source: Orphanet rare diseases and associated genes

Associated genes (1):
- ERBB2 (erb-b2 receptor tyrosine kinase 2): disease-causing somatic mutation(s), PMID:31860417

Disease: Extramammary Paget disease
A rare skin tumor characterized by predominantly intraepithelial growth of an adenocarcinoma which may either arise primarily in the skin (primary extramammary Paget disease) or result from intraepithelial spread of a visceral carcinoma (secondary extramammary Paget disease). The lesion is typically located in the anogenital region, presenting as a scaly, oozing, pruritic or painful erythematous plaque often resembling eczema. It may exhibit an invasive component with a significant risk of lymph node metastasis.
Identifier: ORPHA:2800
Parent terms: is a Rare skin tumor or hamartoma; is a Rare gynecological tumor
